# myeloid cell homeostasis

Organism: Homo sapiens
Source: Gene Ontology annotations
Aspect: biological process
Evidence codes: IEA electronic annotation; ISS sequence or structural similarity

The process of regulating the proliferation and elimination of myeloid cells such that the total number of myeloid cells within a whole or part of an organism is stable over time in the absence of an outside stimulus.

Genes annotated directly (3):
- SH2B3 (SH2B adaptor protein 3): involved in, IEA
- SOD1 (superoxide dismutase 1): involved in, ISS
- NCKAP1L (NCK associated protein 1 like): involved in, ISS; IEA

Further genes annotated to more specific terms (87):
G6PD, XKR8, HMGB1, MED1, HBE1, SLC1A5, HBQ1, HCLS1, PLEK2, SLC25A40, HIPK2, EPO, MPIG6B, ZFPM1, MTHFD1, LYN, FLVCR1, PTPN2, KMT2E, DYRK3, UBA5, RPS17, HBM, EPAS1, NCOA4,
RPS14, CEBPG, TSPO2, BTK, VEGFA, ALAS2, UFL1, BAP1, CDK5RAP3, MIMS2, HBG1, TAL1, AHSP, FTH1, ABCB10, MFHAS1, ACIN1, HBG2, HBD, JAK2, ATP5IF1, SMIM1, HBB, PDE4B, AMPD3,
CDIN1, TGFBR3, TRAF3IP2, KCNQ1, GLRX5, HCAR2, HBZ, FTL, HEATR3, ZBTB7A, KLF1, RCOR1, INHA, RACGAP1, LYAR, DMTN, NEMP1, SLC25A38, RPS24, MPL, SELENOW, HMOX1, GATA1, ID2, KIT,
HBA1, CASP3, HSPA9, INHBA, MYB, ANXA1, HSCB, IL6, IKZF1, SLC15A4, RPS19, SLC25A5

Identifier: GO:0002262
Parent terms: is a immune system process; is a homeostasis of number of cells
Child terms with annotated genes: neutrophil homeostasis (10); mast cell homeostasis (1); erythrocyte homeostasis (78); monocyte homeostasis (2); eosinophil homeostasis (3); basophil homeostasis (1)
